redox state: abnormal (lapachol)
Saccharomyces cerevisiae S288C, Saccharomyces Genome Database phenotype annotations

Parent terms: is a redox state: abnormal

Genes whose perturbation gives this phenotype (1):
- SOD1 (superoxide dismutase SOD1): null, classical genetics, Measured as GSSG/GSH ratio, it was 2.7 times higher due to reduction in GSH PMID:31183610
